Organism: Homo sapiens
Source: Enrichr library Rummagene signatures
Set type: gene sets mined from supplementary tables of open-access papers
Resource: https://rummagene.com/

Labelled up (32):
- PRICKLE2 (prickle planar cell polarity protein 2)
- PLTP (phospholipid transfer protein)
- ACTC1 (actin alpha cardiac muscle 1)
- SPTSSA (serine palmitoyltransferase small subunit A)
- PGR (progesterone receptor)
- IRS1 (insulin receptor substrate 1)
- SDK1 (sidekick cell adhesion molecule 1)
- ADAMTS9 (ADAM metallopeptidase with thrombospondin type 1 motif 9)
- FBLN2 (fibulin 2)
- TMOD1 (tropomodulin 1)
- ABLIM3 (actin binding LIM protein family member 3)
- SMOX (spermine oxidase)
- SVIL (supervillin)
- IGFBP4 (insulin like growth factor binding protein 4)
- RALA (RAS like proto-oncogene A)
- SULF2 (sulfatase 2)
- FMN1 (formin 1)
- CADM1 (cell adhesion molecule 1)
- MFSD6 (major facilitator superfamily domain containing 6)
- NRG1 (neuregulin 1)
- FOSL2 (FOS like 2, AP-1 transcription factor subunit)
- RAB31 (RAB31, member RAS oncogene family)
- RHOB (ras homolog family member B)
- ROR2 (ROR family WNT receptor 2)
- NPC1 (NPC intracellular cholesterol transporter 1)
- GREB1 (growth regulating estrogen receptor binding 1)
- SLC35F6 (solute carrier family 35 member F6)
- SEMA6A (semaphorin 6A)
- SLC2A1 (solute carrier family 2 member 1)
- JMY (junction mediating and regulatory protein, p53 cofactor)
- LAMA3 (laminin subunit alpha 3)
- PRLR (prolactin receptor)

Gene list: PMC7299312-pgen.1008601.s013.xlsx-NUP UP All treatments-Unnamed 4
Study: PMC7299312
